GO term: alpha,alpha-phosphotrehalase activity
Species: Escherichia coli K-12
Database: Gene Ontology annotations
Description: Catalysis of the reaction: alpha,alpha-trehalose 6-phosphate + H2O = D-glucose + D-glucose 6-phosphate.
Identifier: GO:0008788
Parent terms: is a trehalase activity
Aspect: molecular function
Evidence codes: IDA direct assay; IEA electronic annotation

Genes annotated directly (1):
- treC (trehalose-6-phosphate hydrolase): enables, IDA PMID:8083158; IEA
